Organism: Mus musculus
Source: Enrichr library Allen Brain Atlas
Set type: genes expressed above or below the brain average in a brain structure
Resource: http://www.brain-map.org/

Up-regulated or higher (301):
Slc25a30, Nr1i3, B3galt5, Ints2, Gsr, Myadml2, Sem1, Polg2, Ufd1, Nipbl, Gsc, Helq, Mutyh, Tbc1d5, Phospho1, Sdf2, Usp25, Ssbp1, Pard3b, Eaf1, Chchd7, Serpine1, Fchsd2, Mrps2, Gpr183,
Glud1, Gemin7, Apln, Zmym1, Orc1, Tnk2, Mtm1, Lsg1, N4bp2, Mrap2, Tas1r3, Ak8, Sco1, Fbxo24, Itga2, Hdx, Arhgap9, Zdhhc3, Il13ra2, Zcchc4, Tnni1, Kcnj13, Eya4, Daxx, Unc5cl,
Ppl, Esrp2, Spr, Ptger1, KIAA1919, Tbx15, C17ORF99, Parp2, ZNF449, Nol9, Tyw1, Jkamp, Mep1b, Tsks, Itgb3bp, Eif5a2, Cdx4, CST9L, Cited1, Scaper, Khk, Peds1, Coq10a, Prcp, Cops9,
Vsx1, Six6, P2rx6, Pigo, Tmem81, Cpvl, Epc2, Mipol1, Cmc1, Phkg2, Cpm, Kcnq4, Bet1l, Hgsnat, C3ORF62, Slc35e3, Pfn3, Ptger4, Kcnrg, Smc6, Syt3, Shisal2b, Itpkc, Mrpl47, Chpf,
Ccna2, Tmem132c, Snrpd1, Mbnl1, Sec31a, Snrnp25, Med4, Tal2, Trex2, Dis3l, Dqx1, Ooep, Gmpr, Mogs, Plcd4, Diaph1, Lmod2, Parva, Spdya, Cast, Krt13, Lrrc26, Phf6, Cd109, Abcc10,
Mrpl46, Rbak, Triap1, Fbln7, Mafb, Zfp511, Scamp1, Star, Tmem126b, Itga9, C1ORF159, Tnfaip8, Recql, Cenpl, Ppig, Tmem238, Rabl2, Adamts14, Adamts3, Dmp1, Actbl2, Eps8l1, Rxfp2, Tent5d, Ube2v2,
Dgat1, Lsm3, Cask, Cpne3, Elmod2, Fgd1, Iqcf5, Acoxl, Crygn, Mrm1, Zfp654, Muc5b, Ramac, Tmem86b, Taf4b, Tigd3, Gpr107, Paqr4, Gys1, Sftpc, Mrpl37, Senp5, Bcl7b, C5ar1, Mphosph9,
Nek4, Hspb2, Scamp2, Zfp770, Eci2, Slc27a2, Tmem207, Hars1, ZNF502, Timm8a1, Tnfsf13b, Zmat1, Colec10, Scrn2, Snip1, Hhatl, Slc38a9, Ino80d, Slc6a4, Hoxc10, P2ry2, MAGEA11, Ddx47, Glrx, Fermt3,
Card9, Wdr59, Nbas, Klk14, Fbxo40, Glis2, Lipa, Saxo6, Pms2, Zc3h12c, Hmgxb4, Fam120b, Rad1, Ganc, Golt1a, Pias4, Atp5mf, Tti2, Zdhhc1, Hccs, Cmpk2, Ndufs6, Hsdl1, Abca1, Fam78b,
Zc3hc1, Erich1, Ptpmt1, Evi2a, Fdxr, Pde11a, H1f6, Fzd9, Mtap, Pax8, Tpra1, Ccr3, Gem, Ap2m1, Wdr81, Gal3st1, Naalad2, Adamts15, Bcl2, Fbxo5, Lipt2, Calhm4, Itgb1bp2, Asah2, M6pr,
Ankrd16, C11ORF73, Hibch, Esyt1, Bltp3a, Lman2, Or13g1, Cep290, Pcdhgb5, Hbp1, Tekt5, Bcas1, Megf11, Rasip1, Ankrd9, C9ORF50, Phox2b, Klf8, Akap8, Ube2l6, Tceal7, Rpgrip1l, Asb17, Dmrt3, Dis3,
Pemt, C5ORF47, Kctd10, Thnsl1, Vash2, Pomt1, ZNF454, Mtf2, Igsf10, Pstpip2, Cyb5r2, Tekt4, Mms22l, Med20, Tsen15, Cgnl1, C1ORF116, Bola1, C2cd2, Tmem102, Klhl6, Gcsh, Blvra, KIAA0586, Ermp1,
Sprr3

Down-regulated or lower (300):
Or4m1, C14ORF119, Nek8, C11ORF94, Pard6g, C16ORF96, Slc12a7, C3ORF52, Fcgr2b, Ston1, Arhgap42, Kcne5, ZNF778, COMMD3-BMI1, Tmem200a, Rpl3l, Unc5d, Nlrp12, Cimip2b, Slc25a38, Rtl4, Catsperg2, Arpc2, Ltbp1, Pprc1,
Marchf1, C11ORF85, Ehd2, Rfx2, Gsg1, Necap2, Slc13a2, Ebi3, Gfpt2, OR1S1, Wt1, P2rx2, Cbx7, Prph2, Spn, Stxbp2, Ctxn2, Cpa1, C11ORF91, Prr9, Tapbpl, Or51d1, Hyal1, Pon2, Toe1,
Glce, Il16, Pfn4, Tpm3, Olah, Cul4b, Lhfpl1, Cmklr2, Ucp2, Qprt, Nudt6, Ctla4, Pgk2, Zfp36, Srpx2, Dapk2, DEFB116, Brip1, Epsti1, Tmem47, Prdm9, Irf6, Fos, Gtsf1l, Themis,
Igfbp1, Slc25a47, Lcn10, Klrb1, Depdc7, Stoml3, Fancc, Crip3, Garin1b, Klf6, Bex4, Cd19, Vangl2, Myh13, Fxyd1, Cldn4, Tsga13, Slc4a1ap, CYP4F12, Uhrf1, ZNF286A, Serpinb11, Sestd1, Fam181b, Zdhhc23,
Hspa12b, Slc30a1, Scn7a, Hnf4g, Cdc6, Dclre1b, C4ORF36, Thsd4, Csta1, Ttll6, Gucy1b1, Zxdc, Smagp, Tmem164, Ccl25, Klhdc8b, Tom1, C1qtnf2, Dnase1l3, RSPH3, Rbm39, Pnoc, Mdfi, Plac1, Tcp11l2,
Mkrn1, Boll, Mrpl14, Dcdc5, Ifne, Rpl30, Samd11, Ppie, Mrgprx2, Tmem119, Sap30bp, Zbtb8a, Zbtb8b, Tlcd2, Eif4enif1, Wdr86, Lama4, Ccdc134, Rbm4b, Asxl3, Fbp2, Tent5b, Lcn6, Tmem171, Emp3,
Rbbp8, DUSP13, Tdp1, Tspan10, Or56a4, Abca12, Fsd2, C16ORF78, Psmb10, Pla1a, Nt5c, Commd2, Or10c1, Gldc, Lrrc8d, Dusp2, Nfkbil1, Nt5c2, Zdhhc11, Cdc42ep2, Tnfsf4, Vwa3a, Col8a2, Maob, Nck2,
Suclg2, C1ORF50, Hyal4, Alox12, Rnf186, Gzma, Ugt1a1, Shisa2, Pdcd1, Slc22a15, Ccdc180, Hpcal4, Bpifb2, Gemin4, Kcnh6, Pou5f1, Bpifa1, Dapl1, Csnk2a2, Gdpd4, Adgrv1, C9ORF43, Myod1, Lax1, Tmem236,
Trim27, Casp2, Fam81b, Capsl, Senp1, Krcc1, Tbc1d21, Cox4i2, Nlrc5, Bnip2, Tfap2d, Tnfrsf8, Rfesd, Tmem179b, Cyyr1, Or10a2, Grxcr2, C7ORF25, Emcn, Cdc42ep4, CSHL1, Zfp263, C6ORF15, Zfp354a, Rnf2,
Slc66a2, Cpne5, Frmpd2, Slc25a18, Nupr1, Poglut2, Uqcrq, Rin1, Npas2, Tnfaip8l1, Cideb, Txnrd2, Acss3, Actn2, Fosb, Spata25, Cgref1, Spink8, Cby1, Id2, Pcdhga2, Col8a1, Fer1l5, Hoxb1, Rgs8,
Fgd6, Accs, Mycbp, Cldn10, Rassf1, Ucp1, Cabp2, Foxg1, Entpd5, Tmem53, Syce1, Yipf5, Taf12, Sec31b, Dennd10, Dppa2, Slc47a1, Pgap1, Cpne2, Exoc6, Tpsg1, Matn4, Aebp1, Lctl, Pnrc2,
Mcfd2, TAS2R16, Tmem95, Elf1, ZNF7, Pdyn, Ccdc27, Pcca, Msx1, 1700024G13Rik, OR1L6, Cdh1, Fancb, Alg9, Tspan15, Slc25a35, Crip1, Scn3b, Crybb2, Actl7b, Lrriq4, Umod, Dram1, Gas2l1, Trp73

Gene set: Spinal nucleus of the trigeminal, oral part, rostral dorsomedial part
